Organism: Homo sapiens
Source: miEAA, NPInter mature

microRNAs (2):
hsa-miR-3182 hsa-miR-664a-3p

microRNA set: CD14
